Organism: Homo sapiens
Source: Enrichr library Rummagene signatures
Set type: gene sets mined from supplementary tables of open-access papers
Resource: https://rummagene.com/

Labelled up (49):
PDP1, PPP1CA, PTPN6, SSH1, SCP2, BDP1, PPP3CA, DUSP4, PPP6C, PTPRC, PPM1B, PTPRT, PTPRA, CTDSP1, PDP2, PTPRF, PPP5C, PPM1F, PTPRE, DUSP1, PTPN11, PTPN1, PPM1D, PHPT1, PPP4C,
PTPN7, CDC14A, ACP1, DUSP14, DUSP9, DUSP3, DUSP10, PHLPP1, PTPN2, PPM1L, PPM1G, PHLPP2, PTPRJ, PTPN12, DUSP29, CDC25A, PPM1A, PTPN23, PTP4A3, PTEN, DUSP22, DUSP26, PTPRZ1, PPP2CA

Set: PMC10350077-media-4.xlsx-Neuron Phospho Up 500 EnrichR-Term 2
Study: PMC10350077
